Organism: Saccharomyces cerevisiae S288C
Source: Gene Ontology annotations
Aspect: biological process
Further genes annotated only to more specific terms: 310
Evidence codes: IEA electronic annotation

Genes annotated directly: involved in, IEA (6):
- GFA1 (glutamine--fructose-6-phosphate transaminase (isomerizing) GFA1)
- HXK1 (hexokinase 1)
- CDD1 (cytidine deaminase)
- PGI1 (glucose-6-phosphate isomerase)
- HXK2 (hexokinase 2)
- YMR085W (uncharacterized protein)

GO term: carbohydrate derivative metabolic process
The chemical reactions and pathways involving carbohydrate derivative.
Identifier: GO:1901135
Synonyms: carbohydrate derivative metabolism
Parent terms: is a metabolic process
Child terms with annotated genes: fructose 6-phosphate metabolic process (2); fructose 2,6-bisphosphate metabolic process (4); aminoglycan metabolic process (26); amino sugar metabolic process (31); pentose-phosphate shunt, oxidative branch (7); glycoprotein metabolic process (84); nucleoside metabolic process (31); nucleotide-sugar metabolic process (15); 2'-deoxyribonucleotide metabolic process (7); glycoside metabolic process (1); glucose 1-phosphate metabolic process (2); glyceraldehyde-3-phosphate metabolic process (7); ribose phosphate metabolic process (105); fructose 1,6-bisphosphate metabolic process (2); beta-D-galactose catabolic process via UDP-galactose, Leloir pathway (5); glucose 6-phosphate metabolic process (21); alditol phosphate metabolic process (5); carbohydrate derivative catabolic process (49); carbohydrate derivative biosynthetic process (220); liposaccharide metabolic process (40)
